Relations of Homo sapiens SLITRK6 in MSigDB transcription factor motif sets, through Pathway Commons

SLITRK6 has its expression controlled by ELF2; FOXA1; FOXA2; FOXC1; FOXF2; FOXI1; FOXO1; FOXO3; FOXO4; FOXQ1; IRF8; JUN; MECOM; NF1; NFE2; PITX2; POU2F1; REPIN1.